# PC(22:5(4Z,7Z,10Z,13Z,16Z)/20:4(8Z,11Z,14Z,17Z))

Organism: Homo sapiens
Source: Harmonizome dataset HMDB Metabolites of Enzymes
Set type: metabolite
Association: protein-metabolite associations by manual literature curation
Measurement: association by literature curation

Genes (77):
- PLA2G4B (phospholipase A2 group IVB)
- ATP10D (ATPase phospholipid transporting 10D (putative))
- PLSCR4 (phospholipid scramblase 4)
- CHKA (choline kinase alpha)
- PLSCR2 (phospholipid scramblase 2)
- ATP11C (ATPase phospholipid transporting 11C (ATP11C blood group))
- ATP11A (ATPase phospholipid transporting 11A)
- LYPLA2 (lysophospholipase 2)
- ATP8B4 (ATPase phospholipid transporting 8B4 (putative))
- PLA2G1B (phospholipase A2 group IB)
- CLC (Charcot-Leyden crystal galectin)
- PLA2G4F (phospholipase A2 group IVF)
- ATP9A (ATPase phospholipid transporting 9A)
- LRAT (lecithin retinol acyltransferase)
- ATP10B (ATPase phospholipid transporting 10B (putative))
- PLA2G10 (phospholipase A2 group X)
- PEBP4 (phosphatidylethanolamine binding protein 4)
- PEMT (phosphatidylethanolamine N-methyltransferase)
- PLSCR5 (phospholipid scramblase family member 5)
- LYPLA1 (lysophospholipase 1)
- ATP8A1 (ATPase phospholipid transporting 8A1)
- PNPLA6 (patatin like domain 6, lysophospholipase)
- LPCAT2 (lysophosphatidylcholine acyltransferase 2)
- PLA2G4A (phospholipase A2 group IVA)
- PEBP1 (phosphatidylethanolamine binding protein 1)
- PLA2G2D (phospholipase A2 group IID)
- PCYT1A (phosphate cytidylyltransferase 1A, choline)
- SGMS2 (sphingomyelin synthase 2)
- PCYT1B (phosphate cytidylyltransferase 1B, choline)
- PLD4 (phospholipase D family member 4)
- PTDSS1 (phosphatidylserine synthase 1)
- PLA2G2A (phospholipase A2 group IIA)
- SGMS1 (sphingomyelin synthase 1)
- PLD2 (phospholipase D2)
- PLA2G4E (phospholipase A2 group IVE)
- ATP8B1 (ATPase phospholipid transporting 8B1)
- PLA2G6 (phospholipase A2 group VI)
- PITPNM1 (phosphatidylinositol transfer protein membrane associated 1)
- MOGAT2 (monoacylglycerol O-acyltransferase 2)
- BDH1 (3-hydroxybutyrate dehydrogenase 1)
- ARFGAP1 (ARF GTPase activating protein 1)
- ATP8B2 (ATPase phospholipid transporting 8B2)
- ATP11B (ATPase phospholipid transporting 11B (putative))
- PLSCR3 (phospholipid scramblase 3)
- ATP8A2 (ATPase phospholipid transporting 8A2)
- PITPNA (phosphatidylinositol transfer protein alpha)
- ATP8B3 (ATPase phospholipid transporting 8B3)
- PLA2G2E (phospholipase A2 group IIE)
- PLA2G4D (phospholipase A2 group IVD)
- PLA2G15 (phospholipase A2 group XV)
- CEPT1 (choline/ethanolamine phosphotransferase 1)
- PLCD3 (phospholipase C delta 3)
- PLD6 (phospholipase D family member 6)
- PLA2G2F (phospholipase A2 group IIF)
- CHPT1 (choline phosphotransferase 1)
- PLTP (phospholipid transfer protein)
- PLD3 (phospholipase D family member 3)
- PLA2G12B (phospholipase A2 group XIIB)
- LCAT (lecithin-cholesterol acyltransferase)
- ATP10A (ATPase phospholipid transporting 10A (putative))
- PLA2G12A (phospholipase A2 group XIIA)
- PLSCR1 (phospholipid scramblase 1)
- PLA2G3 (phospholipase A2 group III)
- PITPNM2 (phosphatidylinositol transfer protein membrane associated 2)
- APOA5 (apolipoprotein A5)
- SCGB1A1 (secretoglobin family 1A member 1)
- PCTP (phosphatidylcholine transfer protein)
- PITPNM3 (PITPNM family member 3)
- LPCAT1 (lysophosphatidylcholine acyltransferase 1)
- PLB1 (phospholipase B1)
- PLD1 (phospholipase D1)
- PLA2G5 (phospholipase A2 group V)
- ABCB4 (ATP binding cassette subfamily B member 4)
- PLA2G4C (phospholipase A2 group IVC)
- PLA2G2C (phospholipase A2 group IIC)
- PITPNB (phosphatidylinositol transfer protein beta)
- LPCAT3 (lysophosphatidylcholine acyltransferase 3)

Link: http://www.hmdb.ca/metabolites/HMDB08674
